# ICD10:D681

Organism: Homo sapiens
Source: DISEASES (Jensen lab), knowledge channel; confidence from 1 to 5

Genes annotated directly (1):
- F11 (coagulation factor XI): confidence 5, MedlinePlus
